# SUN2

Organism: Homo sapiens
Source: miEAA, NPInter mature

microRNAs (55):
- hsa-miR-103a-2-5p
- hsa-miR-107
- hsa-miR-1184
- hsa-miR-1226-3p
- hsa-miR-1270
- hsa-miR-129-2-3p
- hsa-miR-1299
- hsa-miR-1301-3p
- hsa-miR-130a-3p
- hsa-miR-130b-3p
- hsa-miR-143-3p
- hsa-miR-150-3p
- hsa-miR-153-3p
- hsa-miR-15a-3p
- hsa-miR-15b-3p
- hsa-miR-16-1-3p
- hsa-miR-186-3p
- hsa-miR-195-3p
- hsa-miR-19a-3p
- hsa-miR-19b-1-5p
- hsa-miR-19b-2-5p
- hsa-miR-221-3p
- hsa-miR-222-3p
- hsa-miR-296-3p
- hsa-miR-301a-3p
- hsa-miR-301b-3p
- hsa-miR-30c-1-3p
- hsa-miR-30c-2-3p
- hsa-miR-3192-5p
- hsa-miR-361-3p
- hsa-miR-424-3p
- hsa-miR-4292
- hsa-miR-4295
- hsa-miR-4310
- hsa-miR-448
- hsa-miR-450b-3p
- hsa-miR-454-3p
- hsa-miR-497-3p
- hsa-miR-507
- hsa-miR-516b-3p
- hsa-miR-542-3p
- hsa-miR-548a-3p
- hsa-miR-548b-3p
- hsa-miR-548e-3p
- hsa-miR-548f-3p
- hsa-miR-548x-3p
- hsa-miR-557
- hsa-miR-577
- hsa-miR-589-3p
- hsa-miR-601
- hsa-miR-603
- hsa-miR-620
- hsa-miR-651-5p
- hsa-miR-758-3p
- hsa-miR-941
